TEKTL1 (Homo sapiens): relations recorded in curated interaction databases

TEKTL1 interacts with BRAP (IntAct/BioGRID) [PMID 25820252]; MAGEA11 (IntAct/BioGRID) [PMID 32296183]; MESD (IntAct/BioGRID) [PMID 32296183]; RNF123 (BioGRID) [PMID 29676528].